Set: Ectromelia virus ERPV endoplasmic reticulum localized membrane protein
Species: Homo sapiens
Database: Enrichr library Virus-Host PPI P-HIPSTer 2020
Set type: human proteins that interact, or are predicted to interact, with a virus or viral protein
Resource: http://phipster.org/

Genes (9):
SFN, YWHAQ, PTK2, YWHAG, YWHAB, YWHAZ, PTK2B, YWHAE, YWHAH
